# negative regulation of primary cell septum biogenesis

Organism: Schizosaccharomyces pombe
Source: Gene Ontology annotations
Aspect: biological process
Evidence codes: IMP mutant phenotype

Any process that stops, prevents or reduces the frequency, rate or extent of primary cell septum biogenesis.

Genes annotated directly (1):
- cdc2 (cyclin-dependent protein kinase Cdk1/Cdc2): involved in, IMP PMID:29813053

Identifier: GO:1905757
Parent terms: is a negative regulation of mitotic division septum assembly; is a regulation of primary cell septum biogenesis
Regulates: negatively regulates primary cell septum biogenesis
